Organism: Homo sapiens
Source: miEAA, GO Annotations indirect mature

microRNAs (95):
- hsa-miR-335-5p
- hsa-miR-4251
- hsa-miR-4539
- hsa-miR-449a
- hsa-miR-4286
- hsa-miR-3166
- hsa-miR-15b-5p
- hsa-miR-19b-3p
- hsa-miR-7113-5p
- hsa-miR-6802-3p
- hsa-miR-16-5p
- hsa-miR-194-3p
- hsa-miR-4524b-5p
- hsa-miR-324-5p
- hsa-miR-497-5p
- hsa-miR-195-5p
- hsa-miR-7160-3p
- hsa-miR-4721
- hsa-miR-6729-5p
- hsa-miR-4632-5p
- hsa-miR-4724-5p
- hsa-miR-1253
- hsa-miR-615-3p
- hsa-miR-503-5p
- hsa-miR-30a-5p
- hsa-miR-6750-5p
- hsa-miR-527
- hsa-miR-30d-5p
- hsa-miR-6838-5p
- hsa-miR-6822-5p
- hsa-miR-3616-3p
- hsa-miR-193b-3p
- hsa-miR-1324
- hsa-miR-20b-3p
- hsa-miR-4524a-5p
- hsa-miR-6735-5p
- hsa-miR-6076
- hsa-miR-182-5p
- hsa-miR-6797-3p
- hsa-miR-3120-3p
- hsa-miR-6509-3p
- hsa-miR-518a-5p
- hsa-miR-133a-3p
- hsa-miR-181a-2-3p
- hsa-miR-6770-5p
- hsa-miR-4524b-3p
- hsa-miR-409-3p
- hsa-miR-449b-5p
- hsa-miR-3161
- hsa-miR-1233-5p
- hsa-miR-1226-5p
- hsa-miR-6879-5p
- hsa-miR-589-5p
- hsa-miR-18b-5p
- hsa-miR-6878-5p
- hsa-miR-2278
- hsa-miR-7158-3p
- hsa-miR-4649-5p
- hsa-miR-451b
- hsa-miR-15a-5p
- hsa-miR-4767
- hsa-miR-30b-5p
- hsa-miR-4735-3p
- hsa-miR-19a-3p
- hsa-miR-651-3p
- hsa-miR-6778-5p
- hsa-miR-3137
- hsa-miR-424-5p
- hsa-miR-7843-5p
- hsa-miR-128-3p
- hsa-miR-30e-5p
- hsa-miR-30c-5p
- hsa-miR-922
- hsa-miR-6788-5p
- hsa-miR-7155-3p
- hsa-miR-26b-5p
- hsa-miR-2276-5p
- hsa-miR-30c-1-3p
- hsa-miR-8085
- hsa-miR-18a-5p
- hsa-miR-132-3p
- hsa-miR-6501-3p
- hsa-miR-34a-5p
- hsa-miR-4468
- hsa-miR-6753-5p
- hsa-miR-3136-3p
- hsa-miR-30c-2-3p
- hsa-miR-383-3p
- hsa-miR-4436b-3p
- hsa-miR-1-3p
- hsa-miR-646
- hsa-miR-34c-5p
- hsa-miR-6731-5p
- hsa-miR-423-5p
- hsa-miR-4495

microRNA set: SRP-dependent cotranslational protein targeting to membrane, translocation (GO:0006616)
